Organism: Homo sapiens
Source: miEAA, GO Annotations indirect mature

microRNAs (9):
hsa-miR-148b-3p, hsa-miR-183-3p, hsa-miR-192-5p, hsa-miR-3127-3p, hsa-miR-335-5p, hsa-miR-4452, hsa-miR-4780, hsa-miR-493-3p, hsa-miR-6756-3p

microRNA set: glycosylceramide flippase activity (GO:0140351)
